# cytosine C-5 DNA demethylase activity

Organism: Bos taurus
Source: Gene Ontology annotations
Aspect: molecular function
Evidence codes: IBA biological aspect of ancestor; IEA electronic annotation; ISS sequence or structural similarity

Catalysis of the reaction: methyl-dCpdG DNA + H2O = dCpdG DNA + methanol. This reaction is the hydrolytic removal of the methyl group on the 5 position of cytosine in DNA.

Genes annotated directly (1):
- ALKBH2 (alkB homolog 2, alpha-ketoglutarate dependent dioxygenase): enables, ISS; IBA; IEA

Identifier: GO:0051747
Synonyms: DNA methyltransferase activity acting on cytosine C-5
Parent terms: is a hydrolase activity; is a DNA demethylase activity
